Disease: CHIME syndrome
Species: Homo sapiens
Database: Rat Genome Database disease ontology annotations
Description: A syndrome characterized by colobomas, congenital heart defects, migratory ichthyosiform dermatosis, intellectual disability, and ear anomalies that has material basis in homozygous or compound heterozygous mutation in the PIGL gene on chromosome 17p11.2.
Identifier: DOID:0112152
Synonyms: CHIME; coloboma, congenital heart disease, ichthyosiform dermatosis, impaired intellectual development, and ear anomalies syndrome; coloboma, congenital heart disease, ichthyosiform dermatosis, intellectual disability, and ear anomalies (CHIME) syndrome; coloboma-congenital heart disease-ichthyosiform dermatosis-intellectual disability-ear anomalies syndrome; coloboma, congenital heart disease, ichthyosiform dermatosis, mental retardation, and ear anomalies syndrome; congenital disorder of glycosylation due to PIGL deficiency
Parent terms: is a autosomal recessive disease; is a intellectual disability; is a coloboma; is a congenital heart disease; is a ichthyosis; is a Neurocutaneous Syndromes; is a Conductive Hearing Loss
Evidence codes: EXP inferred from experiment; IAGP association of genotype and phenotype

Genes annotated directly (1):
- PIGL (phosphatidylinositol glycan anchor biosynthesis class L): EXP from CTD; IAGP from ClinVar; IAGP from OMIM; 5 more
